neoplasm of the peripheral nervous system
Homo sapiens, Harmonizome dataset HPO Gene-Disease Associations

A benign or malignant neoplasm (tumour) of the peripheral nervous system. (Human Phenotype Ontology, HP_0100007)

Link: http://compbio.charite.de/hpoweb/showterm?id=HP:0100007
Set type: phenotype
Association: gene-phenotype associations by mapping disease genes to disease phenotypes
Measurement: association by data aggregation

Genes (15):
- SDHC (succinate dehydrogenase complex subunit C)
- RET (ret proto-oncogene)
- SDHAF2 (succinate dehydrogenase complex assembly factor 2)
- VHL (von Hippel-Lindau tumor suppressor)
- KIF1B (kinesin family member 1B)
- SDHD (succinate dehydrogenase complex subunit D)
- SPRED1 (sprouty related EVH1 domain containing 1)
- PRKAR1A (protein kinase cAMP-dependent type I regulatory subunit alpha)
- NF2 (NF2, moesin-ezrin-radixin like (MERLIN) tumor suppressor)
- NF1 (neurofibromin 1)
- PDGFRA (platelet derived growth factor receptor alpha)
- HRAS (HRas proto-oncogene, GTPase)
- KIT (KIT proto-oncogene, receptor tyrosine kinase)
- KARS1 (lysyl-tRNA synthetase 1)
- SDHB (succinate dehydrogenase complex iron sulfur subunit B)
